response to radiation
Gallus gallus, Gene Ontology annotations

Any process that results in a change in state or activity of a cell or an organism (in terms of movement, secretion, enzyme production, gene expression, etc.) as a result of an electromagnetic radiation stimulus. Electromagnetic radiation is a propagating wave in space with electric and magnetic components. These components oscillate at right angles to each other and to the direction of propagation.

Identifier: GO:0009314
Synonyms: response to electromagnetic radiation stimulus; response to radiation stimulus
Parent terms: is a response to abiotic stimulus
Child terms with annotated genes: response to light stimulus (129); response to ionizing radiation (59); cellular response to radiation (96)
Aspect: biological process
Evidence codes: IEA electronic annotation; ISS sequence or structural similarity

Genes annotated directly (1):
- TXN (thioredoxin): involved in, ISS

Genes annotated directly: involved in, IEA (6):
CDC25A HUS1 OGG1 PLK3 POLH RNF168

Further genes annotated to more specific terms (177):
A0A8V0YMA3, A0A8V0ZGA5, A0A8V0ZZG3, AANAT, ABRAXAS1, ACTR5, AQP1, ATM, ATOH7, ATR, BAK1, BARD1, BHLHE40, BLM, BRAT1, BRCA1, BRCA2, BRCC3, BRE, CABP1, CABP2, CABP4, CACNA1F, CAT, CCDC66,
CCND1, CEP250, CERS1, CHRD, CHRNB2, CLOCK, COPS9, CRIP1, CRY1, CRY2, CUL4A, CUL4B, DCT, DCUN1D3, DDB1, DDB2, DEAF1, DHX36, DTL, ECT2, EEF1D, EGFR, EIF2S1, ERCC3, ERCC4,
ERCC5, ERCC8, EYA1, EYA3, FANCD2, FBXL21, FIGNL1, FOXB1, GNAT2, GNAT3, GPR52, GPX1, GRB2, HOXA1, HRAS, HSF1, HSF2, HYAL1, HYAL2, HYAL3, ID2, IL12A, IL12B, INIP, INO80,
INTS3, INTS7, LIG4, LOC395100, LOC424919, LOC771085, MAP3K4, MAPK11, MAPK13, MAPK14, MC1R, MDM2, METTL3, MMP1, MMP2, MMP9, MTA1, MYC, N4BP1, NABP1, NABP2, NEDD4, NET1, NETO1, NHEJ1,
NOC2L, NOG, NUCKS1, OPN1LW, OPN1MSW, OPN1SW, OPN2SW, OPN3, OPN4, OPN4-1, OPN5, OPN5L1, OPN5L2, OPNP, OPNVA, PARP1, PAXIP1, PDE6C, PER2, PER3, PLN, POLD3, POLK, PPID, PPP1CA,
PPP1CC, PPP1R36, PRIMPOL, PTPRK, RAD51, RAD51AP1, RAD9B, RFWD2, RFWD3, RGR, RGS9BP, RHBDD1, RHO, RNF8, RP1, RPE65, RRH, SDE2, SFRP1, SFRP2, SIK1, SIRT1, SLC24A4, SMPD1, SPRTN,
STK11, SYNPO, TANK, TICRR, TMEM109, TNKS1BP1, TOPBP1, TRIAP1, TRIM32, TRPM1, TULP1, TYR, UBE2B, UIMC1, USP1, USP2, USP28, UVSSA, WRN, XPA, XPC, XRCC4, XRCC5, XRCC6, YAP1,
YY2, ZRANB3
